auditory receptor cell development
Mus musculus, Gene Ontology annotations

The process whose specific outcome is the progression of an auditory receptor cell over time, from its formation to the mature structure. Cell development does not include the steps involved in committing a cell to a specific fate.

Identifier: GO:0060117
Synonyms: auditory hair cell development
Parent terms: is a inner ear receptor cell development; part of inner ear auditory receptor cell differentiation
Child terms with annotated genes: auditory receptor cell morphogenesis (30)
Aspect: biological process
Evidence codes: IBA biological aspect of ancestor; IMP mutant phenotype

Genes annotated directly (10):
- Alg10 (ALG10 alpha-1,2-glucosyltransferase): acts upstream of or within, IMP (results in development of cochlear outer hair cell) PMID:24303013
- Clrn1 (clarin 1): acts upstream of or within, IMP (results in development of cochlear inner hair cell) PMID:19414487; IMP (results in development of cochlear outer hair cell) PMID:19414487
- Elmod3 (ELMO/CED-12 domain containing 3): acts upstream of or within, IMP PMID:31628468
- Fgfr1 (fibroblast growth factor receptor 1): acts upstream of or within, IMP PMID:15630379
- Kcnq1 (potassium voltage-gated channel, subfamily Q, member 1): involved in, IMP (part of sensory perception of sound) PMID:26084842
- Pafah1b1 (platelet-activating factor acetylhydrolase, isoform 1b, subunit 1): involved in, IMP PMID:23533177
- Pdzd7 (PDZ domain containing 7): acts upstream of or within, IMP PMID:24334608
- Slc4a7 (solute carrier family 4, sodium bicarbonate cotransporter, member 7): acts upstream of or within, IMP PMID:12808454 | involved in, IBA
- Tmc1 (transmembrane channel-like gene family 1): acts upstream of or within, IMP PMID:22105175
- Tomt (transmembrane O-methyltransferase): involved in, IMP PMID:18794526

Further genes annotated to more specific terms (28):
Cdh23, Strc, Nherf1, Rest, Atp2b2, Wdpcp, Clic5, Ankrd24, Clrn2, Rac1, Myo7a, Pcdh15, Myo3a, Lhfpl5, Grxcr1, Sec24b, Slitrk6, Tprn, Mir96, Ripor2, Triobp, Myo3b, Pls1, Grxcr2, Scrib,
Whrn, Tecta, Sod1
